Set: regulation of protein kinase activity (GO:0045859)
Species: Drosophila melanogaster
Database: FlyEnrichr library GO Biological Process GeneRIF Predicted zscore
Set type: genes predicted for the term from their co-expression with genes already linked to it

Genes (35):
Bap170, BRWD3, BubR1, cnk, cos, Dcr-1, disp, dx, east, enok, Ge-1, hyd, kto, l(3)mbt, mei-41, mld, mop, nito, Nup153, Nup358, pcm, pds5, Polr2A, pps, rod,
scny, SMC1, snama, Sos, Spc105R, Su(z)12, Sym, trr, woc, XNP
